# NANOG 18555785 Chip-Seq ESCs Mouse

Organism: Mus musculus
Source: Enrichr library ChEA 2022
Set type: target genes near binding peaks of a transcription factor in ChIP experiments
Resource: https://maayanlab.cloud/chea3/

Genes (1522):
S1pr1, Rapgef2, Fcer1a, Tor3a, Qrfpr, Camsap1, Tram2, Stim2, Actl7b, Kcne4, Spats2l, Ube2e3, Fmo2, Esf1, Cdan1, Rbm17, St8sia4, Rad51, Eya2, Acbd6, Ly96, Ptpra, Atp1a4, Lyplal1, Csnk2a1,
Col4a4, Itih5, Ubxn4, Pfn2, Prex1, Rcsd1, Enkur, Il18r1, Cdh26, Hhat, Vps4b, Rgs2, Rnasel, Slitrk3, Gal3st2, Rd3, Dedd, Tspan18, Tcp11l1, Tnp1, Ass1, Trak2, Zzz3, Igfbp2, Syt6,
Serpinb7, Inpp5d, Dars2, Dst, B4galt3, Ptprt, Camk2d, Chst1, Slc25a24, Cntln, Cdkn2a, Ccdc141, Ctso, Kcnn3, Frmd5, Spred1, Rrp15, Il20, Atp9a, Bmp7, Nfatc2, Serpinb11, Zfp64, Gli2, Chrm4,
Mmp16, Csrnp3, Snx7, Aco1, Ccdc150, Dyrk3, Dstyk, Pcmtd1, Bche, Stk25, Neb, Sardh, Wdfy1, Rab14, Dbi, Acvr1c, Rbm46, Rab17, Cnr1, Abtb2, Tpd52, Stat4, Rgs7, Vwc2l, Syt13,
Uggt1, Rapgef4, Tmem53, Pax1, Zcchc2, Vma22, Raver2, Wdr75, Lamb3, Fam168b, Slamf9, Ifi44, Cstf3, Ica1l, Rbbp5, Grem2, Gdap2, Fam107b, Tmem215, Nsmaf, Agap1, Pthlh, Tgfbrap1, Aspm, Nsun6,
Tmem185b, Ubr1, Olfml2b, Ube2w, Mafb, Smyd2, Cdk15, Mettl13, Tmem150c, Erbb4, Kdsr, Vangl1, Npnt, Commd9, Snap25, Tmem132c, Rere, Raph1, Sdccag8, Ppp1r15b, Il1r2, Klhdc7a, Ppp2r5a, Cdc42bpa, Tbc1d2,
Acvr2a, Slc25a12, Ppox, Pld1, Pax3, C8b, Scg5, Kif5c, Slc16a14, Sele, Rgs5, Cacnb4, Aldh9a1, Dab1, Tlr4, Fut9, Alpl, Gpr176, Dusp23, Nuf2, Ppm1l, Tnfsf18, Batf3, Ndufa10, Dhx9,
Pde11a, Rcn1, Msrb2, Pdyn, Kcna3, Traf3ip3, Nhej1, Il24, Nphp4, Ptprj, Pdgfc, Ildr2, Pla2g4a, Serpinb10, Cttnbp2nl, Golim4, Slc35f5, Mrps14, Exo1, Cul3, Ccnyl1, Casp8, Galnt13, B3galnt1, Alkbh3,
Jakmip1, Pigr, Ralyl, Il1rl1, Atp1a1, Adora1, Rap1gds1, Tacr3, Sulf1, Snrpb2, Kif16b, Dpp10, Spag16, Emilin3, Fmo4, Xkr4, Penk, Scn7a, Xirp2, Atp2b4, Frem1, Wdr64, Nenf, Slc67a2, Marco,
Ncoa2, Fermt1, Extl2, Nr1i3, Mybph, Stk17b, Gbx2, Chd6, Plcl1, Prox1, Lemd1, Mpped2, B3gnt7, Dhrs9, Msc, Tor1aip2, Slc2a10, Rab3gap2, Ism1, Hspe1, Fgf7, Dram2, Il1rl2, St3gal3, Bpnt1,
Hdac4, Commd3, Fcamr, Pcsk2, Top1, Slc45a3, Nhlrc3, Sohlh2, Prkg2, Spaca1, Schip1, Wdsub1, Rpl34, Tnfsf4, Hmgb4, Kcnb2, Gipc2, Glt1d1, Atf3, Slc25a33, Mdh1b, Dock10, Terf1, Klhl20, Hipk3,
Actrt2, Nnat, Creb3l1, Plxdc2, Pkn2, Mrpl15, Pgap1, Ankrd23, Usp40, Usp21, Itpkb, Pou2f1, Dhx35, Thnsl1, Lpgat1, Ptgfrn, Fsip1, Otos, Slc24a5, Fam117b, Pdha2, Arhgef4, Rnd3, Ddr2, Nup160,
Jph2, Tcea1, Scfd2, Ccnl1, Pag1, Adcy10, Sack1c, Mettl8, Fam124b, Tnn, Farsb, Arhgap15, Eif4e, Pigk, Commd7, Cttnbp2, Lhx2, Tubgcp4, Strbp, Abhd12, Zap70, Unc50, Gpcpd1, Lin7c, Rc3h1,
Abcd3, Pappa2, Atp6v1h, Timm17a, Fmod, Asb18, Nr2f2, Elp4, Upp2, Chi3l1, Cd44, Gatm, Cntn2, Rpl31, Ccdc158, Dtwd1, Tlr5, Nkx6-1, Ralgapa2, Rnf149, Fam171a1, Twist2, Negr1, Rfx8, Gorab,
Fmo1, Aff3, Tiparp, Zbed6, Arl4c, Lct, Glrx2, Garnl3, Ccdc121, Tm4sf20, Eif4e2, Sfmbt2, Tmem87b, Kmo, Mpzl1, Casq1, Spata16, C1ql2, Banf2, Slc20a1, Gpr155, Slc5a12, Trpc3, Rgs4, Col25a1,
Muc15, Spp2, Ankrd45, Clasp1, Nbea, Bcl10, Prpf18, Tagln2, Fam78b, Armc9, Pax7, Rhbdd1, Dlx2, Cspp1, Lrrc7, Tank, Cdkn2b, Cdh20, Mgat4a, Eif5b, Mlph, Cyp27a1, Tbx19, Zscan20, Dpp4,
Lmx1b, Avpr1b, Bcl9, Ptpn14, Siah2, C1ql3, Grb14, Pbx3, Itln1, Rgs8, Angptl1, Rpe, Cacybp, Eps15, Otud1, Olfml3, Anxa5, Tmem14a, Inhbb, Boll, Fzd7, Tgm2, Tnik, Ube2t, Manba,
Elavl2, Ckap2l, Fcer1g, Pkia, Ncf2, Tram1, Chrna4, Mff, Prrx1, Lefty2, Lrrfip1, Ythdf3, Hibch, Cd93, Nek7, Uap1, Rpl37a, Mtx2, Ap1s3, Tada1, Kcnh1, Hecw2, Adra1d, Enah, Mael,
Atp8b4, Ctla4, Mgst2, Oprk1, Cryz, Phf20, Ilkap, Aim2, Tsga10, Chmp4b, Rasgrp1, Sp3, Dapl1, Prr5l, Gin1, Tsn, Dcaf6, Nos1ap, Klf7, Foxk1, Tnni3k, Gls, Hdlbp, Steap3, Stk39,
Trafd1, Raly, Il10, Ndufb3, Xrcc5, Casz1, Foxo1, Galnt5, Ercc5, Qtman, Akt3, Gpr45, Pla2g4b, Prim2, Degs1, Cxxc4, Immp1l, Cpa6, Atp11b, Pdcd1, Slc41a1, Igsf21, Farp2, Dis3l2, Slc12a1,
Fn1, Wnt4, Tspan2, Bmpr2, Stat1, Tbck, Plcg1, Nphp1, Smyd3, Fam178b, Fmn2, Dtd1, Mfsd6, Pcp4l1, Satb2, St18, Eif2d, Ifnk, Phf21a, Slc10a4, Asb1, Tpr, Il1b, Arhgap11a, Col9a1,
B3galt1, B3galt2, Slco4c1, Man1a2, Alpk1, Plekhb2, Rpl7, Enpep, Ccdc148, Arfgap2, Tbc1d8, Usf1, Rxra, Nsl1, Rufy4, Aox1, Gigyf2, Crh, Nbeal1, Cdnf, Unc80, Wls, Inpp1, Atf2, Mgat5,
Ssx2ip, Kcnh7, Gulp1, Mitd1, Fggy, Gpatch2, Esrrg, Epc2, Tmx4, Jun, Med27, Lpar1, Crispld1, Lrrn2, Zc3h12a, Mr1, Npas2, F11r, Runx3, Mreg, Fam98b, Pdhx, Nvl, Myef2, Prg4,
Atp6v1g3, Cadm3, Notch1, Flrt3, Nphs2, Ankar, Uchl5, Frem2, Cpxm1, Syt14, Ndufb6, Ank2, Kcnj10, Med12l, Hnrnpu, Lactb2, Kcnd3, Igsf10, Phf3, Tsen15, Tfb2m, Plrg1, Lbr, Maml3, Psmb7,
Gpc1, Ctnnbl1, Dusp2, Rgs13, Cd247, Vapb, Cd28, Rbm43, Klhdc8a, Foxa2, Dusp10, Hsfy2, Rgs1, Pm20d1, Stau2, Camk2n1, Fam20b, Prnd, Rab23, Meis2, Parp1, Col11a1, Cst3, Edem3, Crp,
Map1lc3a, Cyp20a1, Rdh10, Rgs20, Kcnt1, Hey1, Pip4k2a, Smg7, Cops5, Usp50, Ambra1, Gfra4, Plekha3, Dnm3, Lgr4, Rap2b, Abi1, Slc4a10, Itgb6, Scn1a, Nucks1, Rnpep, Fbxl4, Kiss1, Ipo9,
Agfg1, Golt1a, Plcb4, Tm9sf4, Fjx1, Ivns1abp, Plxna2, Sp5, Gpr25, Snrpe, Ak5, Ajap1, Mpp4, Slc25a25, Klhdc9, Rras2, Frmd4a, Slc19a3, Nhlh1, Ptbp2, Hao1, Kcnk2, Clnk, Inpp4a, Bmp3,
Cyb5r1, Vash2, Gtf3c4, Serpinc1, Thsd7b, Mc3r, Lin9, Fbxo28, Bcl2, Dnajc24, Xpr1, Fzd5, Tiprl, Ttc17, Ier5, Ap4e1, Palmd, Mdm4, Hs6st1, Ppp1r1c, Prcp, Rif1, Vamp4, Sgk3, Rims1,
Kif1a, Igfbp5, Lax1, Eif2s2, Mbnl1, Cbfa2t2, Sdhc, Pfdn2, Gpr161, Slc39a8, Npl, Rnf24, Tmem182, Col1a2, Nmt2, Slco5a1, Pigc, Zc3h8, Btg2, Kifap3, Trpa1, Sgms2, Dync1i2, Ctse, Pecr,
Cdk5r2, Gpr158, Sntg1, Dysf, Sft2d2, Nfkb1, Fnbp1, Mme, Lypd6b, Rasal2, Arfgef1, Stam2, Sucnr1, Ralgps2, Cr2, Lypd6, Pbx1, Ndst3, Elf3, Pamr1, Fcgr2b, Ctdspl2, Cbln4, Khdrbs2, Stk35,
Bzw1, Ddx18, Nek2, Ermn, Fibin, Sorcs2, Fnip2, Fbxo36, Spata3, Cacna1e, Hnrnpa3, Atp1a2, Mmadhc, Srp9, Fbn1, Vil1, Grem1, Tshz2, Nab1, Ogfrl1, Slc40a1, Abcb11, Col24a1, Mkks, Lgr6,
Il19, Slamf1, Angel2, Tmem81, Cps1, Gtsf1l, Lef1, Mtus2, Txndc9, Mapkapk2, Slc7a14, Artn, Slc30a1, Kcnmb2, Ptpn1, Pex5l, Serpinb12, Phlpp1, Bank1, Pikfyve, Kdm5b, Fbxo3, Adipor1, Rb1cc1, Lmbrd1,
Stradb, Myl1, Taf3, Trim44, Ttbk2, Apbb1ip, Pex19, Nme7, Hs2st1, Postn, Hsd17b7, Slc23a2, Mecom, Zbtb41, Rnf2, Pkhd1, Cdh7, Mrps9, Pex14, Ube2f, Cep350, Bdnf, Rabgap1l, Nfe2l2, Wipf1,
Nxt1, Fcrl6, Pla2g4e, Psen2, Tmem177, Macrod2, Mapkbp1, Emcn, Cog6, Cd48, Usp20, Tgfb2, Vangl2, Prelp, Ptpn4, Wdr76, Srgap2, Pi15, Mapre1, Zbtb40, Sumo1, Lmx1a, Tmem9, Dnajc1, Ctnnd1,
Ecel1, Eya1, Ptgfr, Ttl, Dab2ip, Cnnm3, Itpripl1, Syf2, Slc9a4, Gpr55, Galnt3, Chd7, Dkk2, Celf2, Slc26a9, Cubn, Kcnt2, Crb1, Sell, Slc35c1, Kif18a, Auts2, Ehf, Cdca7, Cr1l,
Slc24a2, Lypla1, Mapkap1, Gclm, Col4a3, Sfrp2, Mab21l1, Nptx2, Cfhr1, Ccl20, Tox, Xcl1, Cdk18, Abi2, Sel1l2, Anapc1, B4galt5, Fastkd2, Rph3a, Fam78a, Ly9, Ppp3ca, Cops8, Lancl1, Cux1,
Tspan5, Pard3b, Rbms1, Fcrlb, Ephx1, Kif21b, Gstcd, Slc2a2, Foxd2, Cachd1, Arhgap30, Stx6, Pitpnb, Il7, Hnmt, F5, Mixl1, Slc24a3, Traf6, Xrn2, Ehmt1, Atic, Dnajc5b, Pdc, Plcb1,
Prkra, Nrp2, Mllt10, Ankrd16, Fev, Blzf1, Slc39a12, Astn1, Neurl3, Arl5b, Gapvd1, Etnk2, Nmd3, Hsd17b12, Sox17, Pdss1, Prmt6, Cobll1, Tmem37, Abl1, Pogk, Ino80d, Rcor3, Mrps5, Wt1,
Prkcq, Ryr3, Gpat2, Caprin1, Zdbf2, Gpa33, Magi3, Dmrta2, Ddah1, Teddm1a, Lrp2, Capn8, Dnajc19, Hmcn1, Sec16b, Slc16a1, Zbtb43, Pter, Usp24, Lhx8, Rps6kc1, Clrn1, Cenpl, Cd34, Cnih3,
Optc, Kcnj13, Kcnb1, Serpinb13, Tet2, Lmo2, Nxph2, Bmpr1b, Tyro3, Ccdc34, Wars2, Itga4, Zhx3, Fam174a, Polr3k, Shb, Tcf15, Cnnm4, Ube2u, Nr4a2, Lrba, Fabp5, Csrp1, Lypd1, Slc44a5,
Gsta3, Limch1, Phactr3, Abo, Cdh4, Bfsp1, Apip, Sned1, Pax6, Uhmk1, Sgip1, Arl8a, Api5, Elf5, Cd2, Tnnt2, Dgkd, Unc13b, Kctd3, Hlx, Smap1, Fhdc1, Pam, Gata3, F13b,
Zc3h6, Lrrc52, Insm1, Sccpdh, Uck2, Cerkl, St6galnac5, Sgpp2, R3hdm1, Pde1a, Tnni1, Soat1, Chst14, Ppp6c, Pygb, Rspo4, Pglyrp4, Dusp12, Adam23, Col3a1, Zmynd8, Il18rap, Sstr4, Gpd2, Cngb3,
Ufc1, Capn2, Slc39a10, Cd55, Kcna4, Sh3gl2, Ints7, Ptgs2, Tmem130, Pdcl3, Als2, Rbm38, Shisa4, Pfkfb2, Ifi209, Cacna1s, Zeb2, Ptpru, Lekr1, Tmco1, Tnr, Insig2, Osbpl6, Rabif, Chst10,
Bend7, Il12a, Sh3bp4, Ankrd44, Thbs1, Nostrin, Bcas1, Rpn2, Ddit4l, Dmrtb1, Sema6d, Sctr, Synpo2, Creg1, Drc8, Creb1, Lrriq3, Usp6nl, Ola1, Myoc, Nppc, Scn9a, Ggta1, Nkx2-2, Ddx59,
Spg11, Olfm3, Slc38a11, Rsu1, Pard6b, Ptger3, Mertk, Cd84, Cacna1b, Mark1, Neurod1, Klhl12, Il1r1, Pmepa1, Dennd1b, Slc19a2, Ptprc, Atg16l1, Sf3b1, Abl2, Sptlc3, Cops7b, Fsd1l, Slc9a2, Scyl3,
Lrp1b, Tnfrsf11a, Vamp3, Tbx3, Btbd3, Cwc22, Nat10, Acvr1, Ptx3, Fmnl2, Kcnq5, Dclk2, Dok5, Atrn, Ahctf1, Prkaa2, Med13l, Zranb2, Zbtb37, Camk1d, Dytn, Bcl2l11, Macf1, Myog, Ppip5k2,
Pid1, Chn1, Pycr2, Serpinb5, Nkx2-4, Ccnt2, Snx16, Ncoa3, Gorasp2, Aven, Lgsn, Mogat1, Dpt, Qsox1, Ush2a, Pax8, Prdm14, Blcap, Slc4a3, Klhl30, Xkr9, Rapgef1, Rad23b, Lhx9, Agps,
Znhit6, Camk1g, Prdx6, Rprm, Bmp2, Prex2, Crb2, Fndc3b, Gdap1, Sphkap, Fam72a, Wdr5, Tpp2, Lpcat4, Npbwr1, Ncs1, Lrrc4c, Actr3, Nfia, Slamf6, Rnf152, Lman2l, Apoa2, Lyg1, Fat4,
Nfasc, Rgs18, Nlgn1, Ano3, Syt2, Npy2r, Dcaf8, Mageb3, Sec16a, Scrt2, Chgb, Fshb, Nup35, Slc30a10, Dsel, Itm2c, Nmnat2, Echdc3, St6galnac3, Pitx2, Adar, Gad2, Ttll11, Cab39, Nebl,
Sox13, Rab3gap1, Phlda3, Tox2, Bard1, Ntng1, Kif26b, Fhl2, Fbxw7, Ly75, Ptp4a1, Runx1t1, Prkacb, Ikzf2, Prdm11, Tgm3, Ccdc32, Serpinb2, Vav2, Ikbke, Unc5c, Pmp2, Slc1a2, Mstn, Glis1,
Tbr1, Tmem154, Rgl1, Fam163a, Cflar, Vav3, Atp1b1, Otor, Ndufs1, Edn3, Plekha6, Nuak2, Pign, Lonrf2, Mars2, Ngef, Dtl, Slc44a3, Sp100, Prokr2, Sephs1, Fign, Ccdc73, Fam171b, Serpinb8,
Setx, Fcrla, Rrs1, Tmem131, Uxs1, Depdc5, Myo3a, Glul, Tasp1, Alx4, Rxrg, Slc26a7, Pde4b, Vcpip1, Pde5a, Actr1b, Lamc2, Stx16, Rassf5, Trim33, Cacnb2, Cxcr4, Galk2, Traf5, Capn3,
Acbd3, Paqr8, Dlgap4, Pla2r1, Trip12, Ihh, Ano7, Abca4, Trpc4ap, Tdrd5, Ccdc93, Pms1, Pfkfb3, Pld5, Selp, Kctd18, Elk4, Smox, Ldlrad3, Necab1, Trim2, Bcar3, Kcnj3, Ebf4, Sall4,
Gpr39, Tlk1, Ect2, Nr5a2, Tmcc2, Spata17, Igsf9, Chac1, Itga8, Col5a1, Mga, Plekhm3, Epha4, Lmo4, Bok, Rev1, Hsd11b1, Speg, Chit1, Chml, Pigm, Rprd1b, Atg4b, Pik3c2b, Slamf7,
Npepl1, En1, Tfpi, Chchd5, Nmur1, Ncstn, Upf2, Tanc1, Rag2, Cylc2, Sycp2, Ttn, Adamts4, Tmeff2, Kcnk15, Col19a1, Kynu, Dut, Arsj, Susd4, Asnsd1, Myo3b, Secisbp2l, Cth, Lmod1,
Eif3m, Nav1, Jag1, Kcnj9, Ppfia4, Elovl6, Zc3h11a, Jph1, Mgst3, Kdm4c, Irs1, Ddx20, Bhlhe22, Mab21l2, Smarcal1, Il15ra, Pkp1, Cep152, Matn1, Wnt10a, Yod1, Cnga3, Cdc73, Abca12, Tbl1xr1,
Rbm44, Cox5b, Sestd1, Arhgap21, Vsig8, Myo1b, Fam135a, Fnbp1l, Ptma, Wwtr1, Iqcj, Bend6, Lrrc40, Ghsr, Map4k4, Cenpe, Ppp1r12b, St8sia6, Tram1l1, Il17a, Efhc1, Wdr26, Icos, Cdh19, Ehd4,
Lhx4, Col5a2, Vim, Lrig2, Tmem163, Gpr37l1, Bag2, Trpm8, Cd244a, Prpf40a, Vstm2l, Dner, Fmn1, Ndrg3, Apcs, Zbtb10, Acoxl, Spopl, Cfh, Atf6, Arpc5, Gpr52, Olfm1, Irf6, Ralgps1,
Ptn, Gca, Clvs1, Spag17, Kif14, Cd82, Ngf, Fmo3, Apobec4, Ufm1, Mcm6, Psmf1, Kcng1, Zfhx4, Arhgef10l, Bbox1, Zc3h15, Dennd1a, G6pc2, Cnst, Lad1, Slc10a6, Ptpn7, Stk32b, Traf1,
Cdh22, Ext2, Baz2b, Trpc4, Ppa2, Papss1, Sclt1, Sp140, Armc3, Tmem183a, Nckap5, Rgs16, Sulf2, Lamc1, Ralgapb, Zranb3, Cd46, Cenpf, Mpz, Tmem63a, Mcm3, Pkp4, Tns1, Scg2, Dstn,
Nck2, Aqr, Cds2, Ccdc3, Nek6, Acmsd, Thap4, Stk36, Arhgap29, Rp1, Ttll4, Gtf3c3, Creg2, Sertad4, Ralb, Cnih4, Calcrl, Mbd5, Serpine2, Pth2r, Angptl2, B3gat2

Study: PMID:18555785
